Curated gene-disease associations, DisGeNET
Organism: Homo sapiens
Each line gives the genes, then the name.

ENTPD1 -> SPASTIC PARAPLEGIA 64, AUTOSOMAL RECESSIVE
SPG7 -> SPASTIC PARAPLEGIA 7, AUTOSOMAL RECESSIVE
REEP2 -> SPASTIC PARAPLEGIA 72, AUTOSOMAL DOMINANT
REEP2 -> SPASTIC PARAPLEGIA 72, AUTOSOMAL RECESSIVE
CPT1C -> SPASTIC PARAPLEGIA 73, AUTOSOMAL DOMINANT
IBA57 -> SPASTIC PARAPLEGIA 74, AUTOSOMAL RECESSIVE
MAG -> SPASTIC PARAPLEGIA 75, AUTOSOMAL RECESSIVE
CAPN1 -> SPASTIC PARAPLEGIA 76, AUTOSOMAL RECESSIVE
FARS2 -> SPASTIC PARAPLEGIA 77, AUTOSOMAL RECESSIVE
ATP13A2 -> SPASTIC PARAPLEGIA 78, AUTOSOMAL RECESSIVE
UCHL1 -> SPASTIC PARAPLEGIA 79, AUTOSOMAL RECESSIVE
ALDH18A1 -> SPASTIC PARAPLEGIA 9, AUTOSOMAL DOMINANT (disorder)
ALDH18A1 -> SPASTIC PARAPLEGIA 9B, AUTOSOMAL RECESSIVE
HACE1 -> SPASTIC PARAPLEGIA AND PSYCHOMOTOR RETARDATION WITH OR WITHOUT SEIZURES
KIDINS220 -> SPASTIC PARAPLEGIA, INTELLECTUAL DISABILITY, NYSTAGMUS, AND OBESITY
SLC1A4 -> SPASTIC TETRAPLEGIA, THIN CORPUS CALLOSUM, AND PROGRESSIVE MICROCEPHALY
CEBPE, SMARCD2 -> SPECIFIC GRANULE DEFICIENCY 1
SMARCD2, CEBPE -> SPECIFIC GRANULE DEFICIENCY 2
TM4SF20 -> SPECIFIC LANGUAGE IMPAIRMENT 5
SEPTIN12 -> SPERMATOGENIC FAILURE 10
KLHL10 -> SPERMATOGENIC FAILURE 11
NANOS1 -> SPERMATOGENIC FAILURE 12
TAF4B -> SPERMATOGENIC FAILURE 13
ZMYND15 -> SPERMATOGENIC FAILURE 14
SYCE1 -> SPERMATOGENIC FAILURE 15
SUN5, PMFBP1 -> SPERMATOGENIC FAILURE 16
PLCZ1 -> SPERMATOGENIC FAILURE 17
DNAH1 -> SPERMATOGENIC FAILURE 18
CFAP43 -> SPERMATOGENIC FAILURE 19
CFAP44 -> SPERMATOGENIC FAILURE 20
BRDT -> SPERMATOGENIC FAILURE 21
MEIOB -> SPERMATOGENIC FAILURE 22
AK7 -> SPERMATOGENIC FAILURE 27
SLC26A8 -> SPERMATOGENIC FAILURE 3
PMFBP1, SUN5 -> SPERMATOGENIC FAILURE 31
SOHLH1 -> SPERMATOGENIC FAILURE 32
NR5A1 -> SPERMATOGENIC FAILURE 8
DPY19L2 -> SPERMATOGENIC FAILURE 9
TEX11 -> SPERMATOGENIC FAILURE, X-LINKED, 2
SPTB -> SPHEROCYTOSIS, HEREDITARY, 2
